Organism: Homo sapiens
Source: Harmonizome dataset Pathway Commons Protein-Protein Interactions
Set type: interacting protein
Association: protein-protein associations from low-throughput or high-throughput protein-protein interaction data
Measurement: association by data aggregation

Genes (461):
ACACA, ACSL4, ACSS2, ACTA1, ACTA2, ACTB, ACTBL2, ACTC1, ACTG1, ACTG2, ACTN1, ACTN2, ACTN3, AGR2, AHCYL1, AHCYL2, AIMP1, ALB, ALYREF, ANKRD18A, ANPEP, ANXA1, ANXA11, ANXA2, ANXA7,
AP1B1, AP3S1, APC, ARCN1, ARF1, ARFGEF2, ARHGAP1, ARHGDIB, ARRB1, ASAH1, ASPRV1, ATG3, ATG4B, ATG7, ATP2B1, ATP2B2, ATP2B3, ATP2B4, ATP5F1A, ATP6V1B2, ATP6V1H, BABAM2, BAG6, BANK1, BPNT1,
BZW1, BZW2, C11orf58, CACNA1A, CACNA1B, CACNA1C, CACNA1D, CACNA1E, CACNA1S, CACNA2D2, CACNA2D3, CACNB1, CACNB2, CACNB3, CACNB4, CACNG2, CACNG4, CALM1, CALML3, CALML5, CAND1, CAPG, CAPZA1, CAPZA2, CAPZB,
CASP3, CATSPER1, CATSPER2, CATSPER3, CATSPER4, CATSPERB, CATSPERD, CATSPERG, CBL, CBS, CCDC22, CD9, CDSN, CEP250, CES2, CFL1, CIAO2A, CLIC2, CLTA, CLTC, CLTCL1, CNGA1, CNGB1, COASY, COG1,
COG4, COG6, COPA, COPB1, COPB2, COPG1, COPG2, COPS2, COPS3, COPS4, COPS5, COPS6, COPS7A, COPS7B, COPS8, COPZ1, CSE1L, CUL1, CUL2, CUL3, CUL4A, CYFIP1, DAXX, DCAF1, DCTN2,
DDX20, DES, DNAAF5, DNAJB6, DNM2, DRG1, DSC1, DSTN, DTYMK, DYNC1H1, ECPAS, EFHD2, EHD1, EIF3A, ELMO1, EME1, ENO1, EPB41L2, ERCC1, ERCC4, ESYT1, EXOC4, EZR, F7, FABP5,
FANCD2, FANCI, FASN, FBXO25, FIG4, FKBP10, FKBP1B, FLG, FLNA, FLNB, FLNC, FNTB, FUBP1, G6PD, GABARAP, GAPDH, GDI1, GEMIN4, GEMIN6, GLMN, GNE, GPA33, GPN1, GRB2, GTF2B,
H1-0, H1-2, H1-3, H1-6, H2AC13, H2AX, H2BC5, H4C6, HMGB1, HNRNPA2B1, HNRNPC, HP, HSPB1, HTR3A, HTR3B, HTR3C, HTR3D, HUWE1, IGHA1, IGHM, IGKV1-5, IGLC1, ILF3, IPO4, IPO5,
IPO7, IQGAP1, IQGAP2, IQGAP3, ITPR1, ITPR2, ITPR3, KEAP1, KIF5B, KLC4, KNTC1, KPNA1, KPNA3, KPNA4, KPNB1, KRT17, KRT18, KRT3, KRT4, KRT8, KRT84, LAP3, LASP1, LDHA, LGALS4,
LGR4, LMNA, LTN1, MAGED1, MAP7, MAPK3, MAPK8, MAPKAPK5, MCOLN1, MCOLN2, MCOLN3, MINPP1, MKLN1, MROH1, MSH2, MSN, MUS81, MVB12A, MX1, MYH13, MYH14, MYH2, MYH3, MYH7, MYH9,
MYL12A, MYL12B, MYL3, MYL6, MYL6B, MYLK, MYLK2, MYLK3, MYO1B, MYO1C, MYO1E, MYO1F, MYO6, MYOC, NADSYN1, NAP1L1, NCAPD3, NCKAP1, NEDD4, NPM1, NTPCR, NUP153, NUP50, OLA1, ORAI1,
OSBP, OXSR1, P2RX1, PAGR1, PAICS, PCBP1, PCNA, PDCD6, PDIA3, PDXK, PFKFB2, PFKL, PFKM, PFKP, PGAM5, PHGDH, PIP4K2C, PKM, PLA2G4A, PLCD3, PLEK2, PLIN3, PLK1, PLS1, PPIA,
PPIB, PPP2R1A, PPP2R3A, PRDX1, PRKCA, PRKCI, PRKDC, PRPS2, PSMA1, PSMA2, PSMA3, PSMA4, PSMA5, PSMA6, PSMA7, PSMB1, PSMB2, PSMB3, PSMB5, PSMD11, PSMD6, PSME3, PTER, PYGB, RAB10,
RAB11A, RAB11B, RAB5B, RAB5C, RAB7A, RAC1, RAC2, RACK1, RALY, RAN, RANBP9, RANGAP1, RCC2, RHOA, RHOB, RHOC, ROCK1, ROCK2, RPA1, RPA2, RPA3, RPS3, RSU1, RYR1, RYR2,
RYR3, S100A8, SCP2, SEC23A, SEPTIN2, SEPTIN7, SEPTIN9, SERBP1, SERPINA1, SERPINB1, SERPINB4, SERPINB5, SERPINB6, SET, SGTA, SHC1, SLC25A13, SLIRP, SLX1B, SLX4, SLX4IP, SMG1, SMN2, SNX2, SP1,
SPTAN1, SPTBN1, SQSTM1, SRI, SRP14, SRP68, SRP72, ST13P4, STARD10, STAT1, STAT3, STIM1, STRAP, STRN3, SUMO3, SUPT16H, TAGLN2, TALDO1, TF, TGIF2LY, TGM3, TIMM17B, TIMM44, TKFC, TLN1,
TMPO, TNPO1, TP53I3, TPCN1, TPCN2, TPM1, TPM3, TPT1, TRDN, TRIM28, TRPA1, TRPC1, TRPC3, TRPC4, TRPC4AP, TRPC5, TRPC6, TRPC7, TRPM1, TRPM2, TRPM3, TRPM6, TRPM7, TRPM8, TRPV1,
TRPV2, TRPV3, TRPV4, TRPV5, TRPV6, TSC2, TTC39B, TTN, TUBB2A, UBA1, UBC, UBE2O, UBQLN1, UBR5, UBXN1, UNC45A, UQCRC2, USP42, VAC14, VASP, VIM, VPS35, VSNL1, WDR11, WRAP73,
XPO1, XPO5, XPO7, XPOT, YWHAE, YWHAG, YWHAH, YWHAQ, YWHAZ, ZW10, ZYX

Set: MYH11
myosin, heavy chain 11, smooth muscle. The protein encoded by this gene is a smooth muscle myosin belonging to the myosin heavy chain family. The gene product is a subunit of a hexameric protein that consists of two heavy chain subunits and two pairs of non-identical light chain subunits. It functions as a major contractile protein, converting chemical energy into mechanical energy through the hydrolysis of ATP. The gene encoding a human ortholog of rat NUDE1 is transcribed from the reverse strand of this gene, and its 3' end overlaps with that of the latter. The pericentric inversion of chromosome 16 [inv(16)(p13q22)] produces a chimeric transcript that encodes a protein consisting of the first 165 residues from the N terminus of core-binding factor beta in a fusion with the C-terminal portion of the smooth muscle myosin heavy chain. This chromosomal rearrangement is associated with acute myeloid leukemia of the M4Eo subtype. Alternative splicing generates isoforms that are differentially expressed, with ratios changing during muscle cell maturation. Alternatively spliced transcript variants encoding different isoforms have been identified. [provided by RefSeq, Jul 2008] (NCBI Entrez Gene Database, 4629)
Link: http://www.ncbi.nlm.nih.gov/gene/4629
